GO term: chondrocyte development
Species: Sus scrofa
Database: Gene Ontology annotations
Description: The process whose specific outcome is the progression of a chondrocyte over time, from its commitment to its mature state. Chondrocyte development does not include the steps involved in committing a chondroblast to a chondrocyte fate.
Identifier: GO:0002063
Parent terms: is a cell development; part of chondrocyte differentiation
Child terms with annotated genes: chondrocyte hypertrophy (2); chondrocyte development involved in endochondral bone morphogenesis (2)
Aspect: biological process
Evidence codes: IEA electronic annotation

Genes annotated directly (3):
- RARG (retinoic acid receptor gamma): involved in, IEA
- SULF1 (sulfatase 1): involved in, IEA
- SULF2 (sulfatase 2): involved in, IEA

Further genes annotated to more specific terms (1):
- SOX9 (SRY-box transcription factor 9)
